# short-chain 2-methyl fatty acyl-CoA dehydrogenase activity

Organism: Danio rerio
Source: Gene Ontology annotations
Aspect: molecular function
Evidence codes: IEA electronic annotation

Catalysis of the reaction: Catalysis of the reaction: a short-chain 2-methyl fatty acyl-CoA + H+ + oxidized [electron-transfer flavoprotein] = a short-chain (2E)-2-methyl-2-enoyl-CoA + reduced [electron-transfer flavoprotein].

Genes annotated directly (1):
- acadsb (acyl-CoA dehydrogenase short/branched chain): enables, IEA

Identifier: GO:0003853
Parent terms: is a short-chain fatty acyl-CoA dehydrogenase activity
